MP:0002636 delayed vaginal opening
Mus musculus, Enrichr library MGI Mammalian Phenotype 2017

Set type: genes associated with a phenotype

Genes (17):
- Kiss1 (KiSS-1 metastasis-suppressor)
- Gnrhr (gonadotropin releasing hormone receptor)
- Snord116 (small nucleolar RNA, C/D box 116 cluster)
- CSHL1
- Nsmf (NMDA receptor synaptonuclear signaling and neuronal migration factor)
- Ghr (growth hormone receptor)
- Ncoa3 (nuclear receptor coactivator 3)
- Col1a1 (collagen, type I, alpha 1)
- Nr2f2 (nuclear receptor subfamily 2, group F, member 2)
- Npr2 (natriuretic peptide receptor 2)
- Hsd17b1 (hydroxysteroid (17-beta) dehydrogenase 1)
- Gnrh1 (gonadotropin releasing hormone 1)
- Sp4 (trans-acting transcription factor 4)
- Magel2 (MAGE family member L2)
- Tac2 (tachykinin 2)
- Nhlh2 (nescient helix loop helix 2)
- Kiss1r (KISS1 receptor)
